# MAPKAPK5 (MAPK activated protein kinase 5)

Organism: Homo sapiens
Source: KEA3, Cheng.KSIN library
Content: kinase-substrate interactions compiled by Cheng and colleagues

Substrates (59):
EXOSC5, TP53, SF3B4, SMAD4, S100A11, UBE2N, TBC1D22A, CSDC2, MDM2, MAPK1, MDFI, EIF4A2, CSDE1, SAFB2, RAD23B, CSRP3, ETS1, NFATC4, EIF4B, CIAO1, ASAP2, TRIM24, MBNL3, BCL3, SND1,
GEMIN2, CBL, KLHL25, PRKACB, MAPK12, NPM1, MAPK8, EIF4ENIF1, UBE2I, SUMO4, RUVBL1, IRF3, SRXN1, RUVBL2, NEUROD1, SRSF1, DAXX, PSMA6, POP7, SMPX, CLK1, ZYX, GPBP1, HCLS1, PSMC3,
UHMK1, ASCC1, TH, PPP1R13L, PRKACA, SARS1, ETF1, RET, CHEK1
